autosomal recessive hyaline body myopathy
Xenopus tropicalis, Alliance of Genome Resources disease annotations

A hyaline body myopathy that has material basis in compound heterozygous or homozygous mutation in MYH7 on 14q11.2.

Identifier: DOID:0111268
Synonyms: autosomal recessive myosin storage congenital myopathy 7B; autosomal recessive myosin storage myopathy; CMYO7B; CMYP7B; congenital myopathy 7B; MSMB
Parent terms: is a autosomal recessive disease; is a hyaline body myopathy
Evidence codes: IEA electronic annotation

Associated genes (1):
- LOC100485637 (myosin-7): implicated via orthology, IEA based on MYH7 (Hsa)
